Organism: Homo sapiens
Source: Enrichr library Rummagene signatures
Set type: gene sets mined from supplementary tables of open-access papers
Resource: https://rummagene.com/

Labelled up (532):
ABCA2, ABCB4, ACACA, ACAD11, ACKR3, ACOX2, ADAMTS6, ADCY6, ADCY7, ADGRD1, ADGRL1, ADORA1, ADRA1B, AGA, AHNAK2, AMPD2, ANKRD29, ANO1, ANO4, ANP32E, APBA1, APOBEC3B, APOBEC3D, APOBEC3F, APOBEC3G,
APOBEC3H, APOC1, ARHGAP23, ARHGAP26, ARHGDIA, ARHGEF28, ARL15, ARMC9, ARMCX5-GPRASP2, ARPC5, ASAP3, ASB9, ASTN1, ASXL2, ATL1, ATP1A3, ATP5MC1, ATP8B1, ATP8B3, ATRNL1, ATXN7, B4GALNT4, BAG5, BCKDHB, BDKRB1,
BHMT2, BLVRB, BNC2, BTBD3, C8orf44-SGK3, CA12, CA8, CABLES2, CACNA1A, CACNG4, CACNG7, CADM3, CALR, CAPS2, CARF, CASK, CCDC136, CCDC152, CCDC159, CCDC32, CCDC74A, CCDC74B, CD1D, CDH4, CDKL3,
CDS2, CDV3, CELSR1, CEND1, CENPM, CENPO, CEP112, CIBAR1, CLCN6, CLDN1, CLGN, CLIP3, CLIP4, CLMN, CLTC, CNOT6L, CNP, CNTNAP1, CNTNAP2, COL12A1, COL23A1, COL4A5, COLEC12, COPZ2, CPED1,
CPM, CPXM1, CPXM2, CRABP1, CRABP2, CRELD1, CRISPLD2, CRMP1, CROT, CRYBA2, CSMD2, CSRP1, CTIF, CTNND1, CXADR, CYB561D1, CYFIP2, CYP20A1, CYP26B1, CYP2S1, CYTL1, DAZ1, DAZ2, DAZ3, DAZ4,
DAZL, DCTN4, DENND10, DENND10P1, DENND2A, DENND4C, DGCR6, DGCR6L, DHX35, DIRAS1, DKK1, DLG4, DLL1, DMRT2, DMXL1, DNAI3, DNAI4, DNAJB5, DOK4, DOK5, DPF1, DPYSL5, DRAXIN, EDN1, EEF1A2,
EFEMP1, EFEMP2, EFNA3, EFR3B, ELF4, ELFN2, ELOC, ENTREP2, EPAS1, EPB41L1, EPB41L3, EPB41L5, EPHB3, ERO1B, ESM1, ETNK2, F11R, FAHD2A, FAHD2B, FAM227B, FANCB, FBLN1, FBXL2, FBXO16, FGD5,
FGF1, FGF13, FILIP1L, FMN2, FOCAD, FOXF1, FOXN2, FRMD3, FRMD4B, FRMD6, FST, FSTL3, GAA, GABRA5, GATA2, GCSH, GDPD5, GLCCI1, GLDC, GNAZ, GNG2, GNG4, GPC4, GPD1L, GPD2,
GPR157, GPR27, GPRASP2, GRAMD1C, GRB2, GREM1, GRSF1, GSTT1, H1-0, H2AZ2, H2BC18, HAGHL, HAPLN1, HAT1, HDAC9, HECTD4, HEMK1, HHAT, HOPX, HSD17B7, HSPB1, HSPG2, IGFBP1, IGFBP2, IGFBP5,
IGFLR1, ILDR2, INA, INHBB, IQCJ-SCHIP1, IRF5, IRF9, ISY1, ISY1-RAB43, ITGA10, ITGA4, ITGB2, ITGBL1, ITPK1, ITSN1, JMJD7, JPH2, JPT1, KALRN, KAZN, KCNC4, KCNIP3, KCNS3, KIAA0513, KIF16B,
KIF1A, KIF5C, KITLG, KLF7, KLHL13, KLHL23, KRT15, LAMA1, LAYN, LCOR, LMF1, LPL, LRP3, LRRC20, LRRC4B, LTBP2, LY6K, MAN2A2, MAP1A, MAP2K6, MAP3K13, MAPDA, MAPK8IP3, MATN3, MCF2L,
MEAK7, MED24, MEGF6, MEIS3, MEIS3P1, MEIS3P2, MELTF, MEOX1, METRN, MGAT5B, MICOS10, MICOS10-NBL1, MINDY2, MKI67, MLEC, MMP19, MOB4, MRAS, MRNIP, MRPL27, MRPS14, MSI1, MT-ND4, MTCL1, MTFP1,
MTMR11, MYBL1, NAA40, NANOS1, NBL1, NDRG2, NDRG4, NEFL, NFATC1, NHERF1, NLGN1, NOL4L, NPPB, NSG1, NSMCE1, NTNG1, NUDT6, NUP43, NXPH2, OCLN, OGDHL, ORC4, ORMDL1, OVCA2, P3H2,
PALM2AKAP2, PAX1, PBX1, PCBP4, PCDHB13, PCDHB14, PCDHB16, PCDHB2, PCDHB5, PCDHB6, PCDHB8, PCDHGA7, PCDHGB7, PCNX1, PDE4A, PDGFRA, PENK, PER3, PEX11B, PGF, PHC3, PHLDB3, PIAS2, PIGN, PILRB,
PIWIL1, PLAC8, PLCB1, PLCD3, PLPP4, PLXNA3, PLXNB2, POLR3GL, PPP2R2C, PRDX2, PRELID2, PRKAR2B, PRKCB, PRKCH, PSD4, PTGER4, PTGES, PTPRU, PXYLP1, PYROXD2, RAB1A, RAB40A, RAB40AL, RAB40B, RAB42,
RAMP1, RASGRF2, RBAK, RBKS, RBM11, RBM14, RBM14-RBM4, RBM43, RCAN2, REEP1, REEP2, RETREG1, RFLNA, RGMB, RGS14, RGS16, RHOBTB1, RHOU, RMC1, RNF207, RNF32, RNPEPL1, RTN1, S1PR1, SAMD4A,
SAR1B, SARM1, SCUBE3, SDK1, SEC11C, SEMA3F, SEPHS2, SEPTIN3, SEPTIN5, SERP2, SERPIND1, SERTAD3, SFI1, SFRP1, SFXN2, SFXN3, SGCE, SGK3, SH2D1B, SHH, SHPRH, SIL1, SIRPB1, SIRPG, SLC14A1,
SLC16A3, SLC1A1, SLC27A3, SLC2A10, SLC35D4, SLC35E2A, SLC35E2B, SLC35F3, SLC4A8, SLC5A3, SLC7A8, SLIT2, SMAD6, SNCAIP, SNPH, SNTA1, SNURF, SNX15, SORL1, SPA17, SPACA9, SPCS2, SPECC1L, SPEG, SPRR2A,
SPRR2B, SPRR2D, SPRR2E, SPRR2F, SPRR2G, SRI, SSPN, ST3GAL1, ST6GALNAC3, ST6GALNAC6, ST8SIA2, ST8SIA5, STMN2, STXBP4, SUN2, SUSD5, SYBU, SYNGR1, SYNPO, SYPL2, SYT11, TACC2, TANGO2, TBC1D25, TC2N,
TCEAL3, TCEAL5, TCF12, TCF4, TESMIN, TEX9, TGFB2, TGM2, TINAGL1, TLCD3A, TLCD4, TMCC2, TMEM108, TMEM250, TMEM255B, TMEM67, TMTC4, TMX4, TNFRSF1B, TNS1, TOX2, TP53BP1, TP53I11, TPPP3, TRHDE,
TRIM47, TRIM6, TRIM7, TRIOBP, TRPM4, TTC12, TTLL7, TUBB, TVP23B, TVP23C, TVP23C-CDRT4, UBE2Z, UBFD1, UCN2, UNC119, UQCC5, VAT1L, VPS8, WNK4, WSCD1, YBX2, YY1, ZBED6, ZC3H6, ZFP28,
ZNF185, ZNF286A, ZNF286B, ZNF365, ZNF532, ZNF804A, ZNF880

Gene list: PMC6237764-41388 2018 400 MOESM9 ESM.xlsx-N2KO up-SPANXC
Study: PMC6237764
